# Chronic Lymphocytic Leukemia/Small Lymphocytic Lymphoma

Organism: Homo sapiens
Source: Enrichr library DisGeNET
Set type: genes associated with a disease
Resource: https://www.disgenet.org

Genes (56):
ZNRD2, ATM, GNG8, TMED7, NFKB1, SP140, CCND1, PRDM1, TMED7-TICAM2, KRT20, CDR3, GSTT1, NOD2, IGH, AICDA, GSTP1, ADRA1A, SOX11, EDNRA, CXCR3, BCL2, FCER2, GPR42, DCTN6, IL10,
IL6, LPAR2, TNF, TICAM2, LEF1, CCND2, NAT1, DUSP1, SSTR4, CCL5, MYD88, ADRA2B, PSMD9, DACT3, IL1A, NOTCH2, ZAP70, IL1B, TRAF2, CXCR5, C1QC, IL1RN, CXCR6, ACKR3, IL3RA,
IL2, BRS3, CD19, MS4A1, TP53, IFI27
